GO term: cytosolic ribosome hibernation
Species: Caenorhabditis elegans
Database: Gene Ontology annotations
Description: A cellular process that results in the silencing of ribosomes in quiescent cells. Quiescence takes place when cells encounter unfavorable conditions and cease to grow in bacteria and yeast. It also takes place in some specialized cells in higher eukaryotes, such as eggs. Ribosomes in a hibernation state are kept silent via association with proteins with inhibitory and protective functions.
Identifier: GO:0141014
Synonyms: ribosome hibernation
Parent terms: is a negative regulation of cytoplasmic translation
Aspect: biological process
Evidence codes: IBA biological aspect of ancestor

Genes annotated directly (2):
- dap-1 (mammalian cell Death Associated Protein related): involved in, IBA
- F54B8.4 (Small, acid-soluble spore protein gamma-type): involved in, IBA
